Organism: Gallus gallus
Source: Gene Ontology annotations
Aspect: biological process
Evidence codes: IBA biological aspect of ancestor; IEA electronic annotation

Genes annotated directly (3):
- NOS3 (nitric oxide synthase 3): involved in, IEA
- EDN3 (endothelin 3): involved in, IBA; IEA
- EDN2 (endothelin 2): involved in, IBA; IEA

Further genes annotated to more specific terms (1):
ECE1

GO term: regulation of systemic arterial blood pressure by endothelin
The process in which endothelin modulates the force with which blood passes through the circulatory system. Endothelin is a hormone that is released by the endothelium, and it is a vasoconstrictor.
Identifier: GO:0003100
Parent terms: is a regulation of systemic arterial blood pressure by hormone
Child terms with annotated genes: endothelin maturation (1)
